Organism: Mus musculus
Source: Gene Ontology annotations
Aspect: cellular component
Evidence codes: IDA direct assay; IEA electronic annotation; ISO sequence orthology; TAS traceable author statement

Genes annotated directly (31):
- Kera (keratocan): is active in, TAS PMID:25701227
- Tsku (tsukushi, small leucine rich proteoglycan): is active in, TAS PMID:25701227
- Bcan (brevican): is active in, TAS PMID:25701227 | located in, IEA
- Hapln4 (hyaluronan and proteoglycan link protein 4): located in, IDA PMID:12663660; IEA
- Spock3 (sparc/osteonectin, cwcv and kazal-like domains proteoglycan 3): is active in, TAS PMID:25701227 | located in, IEA
- Impg1 (interphotoreceptor matrix proteoglycan 1): is active in, IDA PMID:10601738; IEA
- Dcn (decorin): is active in, TAS PMID:25701227
- Acan (aggrecan): is active in, TAS PMID:25701227 | located in, IEA
- Spock2 (sparc/osteonectin, cwcv and kazal-like domains proteoglycan 2): is active in, TAS PMID:25701227 | located in, IEA
- Aspn (asporin): is active in, TAS PMID:25701227
- Prelp (proline arginine-rich end leucine-rich repeat): is active in, TAS PMID:25701227
- Hapln3 (hyaluronan and proteoglycan link protein 3): is active in, IDA PMID:12663660; IEA | located in, IEA
- Ogn (osteoglycin): is active in, TAS PMID:25701227 | located in, IEA
- Optc (opticin): is active in, TAS PMID:25701227 | located in, IEA
- Nyx (nyctalopin): is active in, TAS PMID:25701227 | located in, IEA
- Chadl (chondroadherin-like): is active in, IDA PMID:25451920; IEA; ISO | located in, IEA
- Chad (chondroadherin): is active in, TAS PMID:25701227
- Impg2 (interphotoreceptor matrix proteoglycan 2): is active in, IDA PMID:10542133; IEA
- Spock1 (sparc/osteonectin, cwcv and kazal-like domains proteoglycan 1): is active in, TAS PMID:25701227 | located in, IEA
- Lum (lumican): is active in, TAS PMID:25701227
- Bgn (biglycan): is active in, TAS PMID:25701227
- Epyc (epiphycan): is active in, TAS PMID:25701227 | located in, IEA
- Fmod (fibromodulin): is active in, TAS PMID:25701227
- Ecm2 (extracellular matrix protein 2, female organ and adipocyte specific): is active in, TAS PMID:25701227 | located in, IEA
- Omd (osteomodulin): is active in, TAS PMID:25701227
- Vcan (versican): is active in, TAS PMID:25701227 | located in, IEA
- Podnl1 (podocan-like 1): is active in, TAS PMID:25701227
- Ncan (neurocan): is active in, TAS PMID:25701227 | located in, IEA
- Hapln2 (hyaluronan and proteoglycan link protein 2): is active in, IDA PMID:12663660; IEA | located in, IEA
- Podn (podocan): is active in, TAS PMID:25701227 | located in, IEA
- Hapln1 (hyaluronan and proteoglycan link protein 1): is active in, IDA PMID:12663660; IEA | located in, IEA

GO term: gel phase of interstitial matrix
Hydrogel filling the interstitial extracellular matrix space. Composed of proteoglycans such as hyaluronan and lectin-binding proteoglycans, SPOCK proteoglycans and small leucin-rich proteoglycan (SLRP).
Identifier: GO:0140150
Parent terms: is a external encapsulating structure; part of interstitial matrix
